neuronal dense core vesicle lumen
Homo sapiens, Gene Ontology annotations

The volume enclosed by a neuronal dense core vesicle membrane.

Identifier: GO:0099013
Parent terms: is a dense core granule lumen; part of neuronal dense core vesicle
Aspect: cellular component
Evidence codes: IBA biological aspect of ancestor; IEA electronic annotation; ISS sequence or structural similarity

Genes annotated directly (6):
- GHRL (ghrelin and obestatin prepropeptide): is active in, IEA
- HCRT (hypocretin neuropeptide precursor): is active in, IEA
- IGF1 (insulin like growth factor 1): is active in, IEA
- PDYN (prodynorphin): is active in, IBA
- PENK (proenkephalin): is active in, IBA; IEA
- VPS13A (vacuolar protein sorting 13 homolog A): located in, ISS; IEA
